Organism: Mus musculus
Source: Alliance of Genome Resources disease annotations
Evidence codes: IEA electronic annotation; TAS traceable author statement

Associated genes (1):
- Cth (cystathionine gamma lyase): implicated, TAS (Cth<tm1Iish>) PMID:20566639 | implicated via orthology, IEA based on CTH (Hsa), cthl (Dre)

Disease: cystathioninuria
An amino acid metabolic disorder that is characterized by elevated plasma and urinary cystathionine levels that has material basis in autosomal recessive inheritance of homozygous or compound heterozygous mutation in the gene encoding cystathionine gamma-lyase (CTH) on chromosome 1p31.
Identifier: DOID:0090142
Synonyms: cystathionase deficiency; cystathione gamma-lyase deficiency syndrome; gamma-cystathionase deficiency
Parent terms: is a autosomal recessive disease; is a amino acid metabolic disorder; is a hyperhomocysteinemia
